# RXRA (retinoid X receptor alpha)

Organism: Homo sapiens
Source: ChEA3 tissue library, all tissues
Content: genes co-expressed with the factor in samples of this tissue

Co-expressed genes (300):
ARAP1, EHBP1L1, NADK, CTDSP1, VASP, LRP10, GNB2, GNAI2, NFAM1, ZNF865, NBEAL2, MYO1F, TMEM127, ARRB2, VSIR, EFHD2, PRKCD, ZDHHC18, SPI1, ABTB1, OGFR, GRK2, RARA, APOBR, WDTC1,
HCK, LRRC25, TCIRG1, STAT6, NCF2, PRKACA, STK40, SBNO2, PREX1, SLC12A9, MGAT1, LILRB3, FKBP8, UPF1, ADAM8, AP5B1, GAA, CSF2RB, CEACAM3, ARHGAP27, FMNL1, ITGAX, IL17RA, AKT1, MAP3K11,
FGR, FPR1, SECTM1, TRAPPC14, PLEKHO2, ANXA11, MAP3K3, GMIP, DNM2, TNFRSF10C, ANAPC2, ZNF710, WAS, DYSF, THEMIS2, GLT1D1, SH3BP1, FBRS, R3HDM4, GRINA, TGFB1, TFE3, ESRRA, CHST15, LFNG,
SUN2, PNPLA6, WDR81, CFP, MINK1, PXN, ELF4, MARK2, ALOX5, PLCB2, SIRPB1, GRK6, FOXO4, NPEPL1, CXCR1, XPO6, ZYX, C5AR1, ULK1, SH3BP5L, NCF1B, PBX2, ADGRE5, PPP1R18, RPS6KA1,
MED25, TYK2, IGF2R, FRAT1, KLF13, ITPK1, PTAFR, PPP1R9B, TNFRSF1A, STXBP2, SIRPA, SMAP2, FAM53B, UNC93B1, TLN1, ISY1-RAB43, LILRA1, CD300LB, FURIN, PLXNB2, CSK, BCL6, GAK, OSCAR, SIGLEC5,
MYO9B, RPS6KA4, IMPDH1, HK3, NUCB1, CTSS, MMP25, SLC46A2, CENPB, ITGAM, HLA-B, YPEL3, HLA-C, AC018755.18, APH1A, USF2, ARHGAP30, IL6R, CXCR2, P2RY13, MSRB1, NCF1, ATG16L2, SIGLEC9, TLR8,
TRIM25, SLC45A4, TAOK2, PACS1, ACSL1, ARHGAP45, PPP1R12C, PACSIN2, PPM1M, MPEG1, MAPKAPK2, SHKBP1, IQSEC1, DENND4B, PLBD1, ABCA7, CSNK1G2, INPPL1, DNAJC5, RAPGEF1, GPSM3, COTL1, TMEM259, FLII, RAB35,
TLR2, LRCH4, EML3, ADGRG3, ZDHHC7, SIRPB2, PILRA, ADGRE3, DHX34, CIC, HLA-E, AQP9, CCR3, ERGIC1, TNFRSF1B, MAN2B1, CYTH4, LITAF, GRN, ZNF316, TFEB, SSH3, FAM157A, RIN3, RGL2,
TMEM164, PHC2, DPEP2, FPR2, RASGRP4, SLC38A10, TNRC18, HLA-A, RAB5C, PPP6R1, SH3GLB2, BCL9L, RAB1B, MBOAT7, NOD2, CEBPB, EVI2B, SEPTIN9, IL13RA1, CAPN1, LSP1, TMEM250, LASP1, ZNF592, INTS1,
ATG2A, SMARCD2, CDC42SE1, SLC6A6, UBN1, CPPED1, ZER1, FLOT2, SIGLEC14, ARHGEF11, ARAP3, PIEZO1, LILRB2, PARP10, NCF1C, SIPA1, MKNK2, ABCD1, CCR1, NCF4, RGS14, FCN1, SCAF1, ITM2B, MXD4,
VPS37C, TMBIM1, AGPAT3, KHNYN, KIAA2013, CSF3R, DOK3, SLC2A4RG, TNK2, HRH2, CORO1A, PCNX3, LYN, ERF, ATXN7L3, FAM120A, DNASE1L1, RNF166, ELL, NLRC4, PIK3R5, MBD6, NCOR2, DGKQ, OGDH,
TREM1, KCNQ1, KDM2A, SELPLG, TYMP, ARHGEF1, FGD3, ZSWIM8, TNFRSF14, LILRA2, KDM6B, CTDSP2, PLEKHM2, PRMT2IP, ICAM3, CLCN7, DGKZ, ARHGEF18, PNPLA2, PITPNM1, VNN2, RASSF2, SLC11A1, TREML2, FCGRT
